GO term: dimethylallyltranstransferase activity
Species: Escherichia coli K-12
Database: Gene Ontology annotations
Description: Catalysis of the reaction: dimethylallyl diphosphate + isopentenyl diphosphate = (2E)-geranyl diphosphate + diphosphate.
Identifier: GO:0004161
Synonyms: dimethylallyltransferase activity; geranyl diphosphate synthase activity
Parent terms: is a prenyl diphosphate synthase activity
Aspect: molecular function
Evidence codes: IDA direct assay

Genes annotated directly (1):
- ispA (geranyl diphosphate/farnesyl diphosphate synthase): enables, IDA PMID:15721807
